# GO0000242 pericentriolar material

Organism: Mus musculus
Source: miEAA, miRWalk GO mature

microRNAs (11):
- mmu-miR-15a-5p
- mmu-miR-124-3p
- mmu-miR-297a-5p
- mmu-miR-19b-3p
- mmu-miR-7b-5p
- mmu-miR-223-3p
- mmu-miR-181a-5p
- mmu-miR-26a-5p
- mmu-miR-324-3p
- mmu-miR-9-5p
- mmu-miR-340-5p
